Compound: Diacerein
Species: Homo sapiens
Database: DSigDB
Evidence: ChEMBL activity

Targets (4):
- EHMT2 (euchromatic histone lysine methyltransferase 2): Potency 3548.1 nM
- HSP90AB1 (heat shock protein 90 alpha family class B member 1): IC50 9234.0 nM
- CASP3 (caspase 3): EC50 7894.0 nM
- HSP90AA1 (heat shock protein 90 alpha family class A member 1): IC50 9234.0 nM
